Gene set: myosin light chain binding (GO:0032027)
Species: Drosophila melanogaster
Database: FlyEnrichr library GO Molecular Function 2018
Set type: genes annotated to a Gene Ontology molecular function

Genes (12):
- asp (abnormal spindle)
- CG12448 (uncharacterized protein)
- CG13544 (uncharacterized protein)
- CG14687 (uncharacterized protein)
- CG14692 (uncharacterized protein)
- CG18063 (uncharacterized protein)
- ck (crinkled)
- didum (dilute class unconventional myosin)
- jar (jaguar)
- mib2 (mind bomb 2)
- Patj (patj)
- zip (zipper)
